Organism: Homo sapiens
Source: ChEA3 tissue library, skin
Content: genes co-expressed with the factor in samples of this tissue

Co-expressed genes (300):
CTD-2651B20.5, OXTR, AC074019.2, AC090154.1, IGHVII-20-3, NEXN, AC005086.1, CLVS1, AL049794.1, AC012454.4, CTB-159G17.3, ZNF707, AL132640.1, AC131263.1, RP11-270M14.1, AC004824.1, AC004824.2, SNRPFP1, C12orf75, FANCD2OS, TMEM145, AC005086.2, NECTIN4-AS1, RP11-10G12.2, TMEM150B,
WNT5B, RASL10B, AL691477.1, ACTG1P9, AC069542.1, AL645728.1, AC093826.1, FTLP6, AL353898.1, CTB-159G17.4, SPACA6, IGHVII-30-43, AC009967.3, AC004953.1, NR2F2, CDH18, FBXW10, TBXA2R, AC007347.1, PRR23C, CABP4, PNLIPRP1, SLC36A3, TMEM266, AC073657.1,
SHCBP1L, RPL7P41, ID3, MFSD2B, SLIT2, FMN2, IGHVII-23-1, HMGN2P17, PKD2, FRMD1, ZNF90P3, FRMPD3, RPS2P7, AL354828.2, MYL6, RP3-499B10.3, STMND1, EIF5A2, HECW1, ATP5F1EP2, TERB2, C5AR1, DYDC1, ELOCP33, HERC4,
BNIP3P28, HOXA11, ID2, RP11-339B9.1, BRDT, LPO, AC016712.1, RP13-198D9.4, MSS51, AL354828.1, RP11-346I3.2, RP11-260N14.1, ADGRD2, RP13-580B18.1, RPSAP61, SPDL1, CMB9-22P13.1, CATIP, PLA2G2C, HMGB1P39, PCDHGA1, EXD1, RP5-1198O20.5, GSTT4, AC008759.1,
PDE4C, ABHD1, PRLHR, AC107081.1, SCIMP, DPH1, RP11-231P20.2, RP11-310N16.1, CTC-281F24.3, HNRNPA1P3, DACT3, DAND5, GP2, MRPS17P1, MTCO1P25, MEI1, AC006335.11, PABIR3, AL365202.1, CRIM1, PNLIPP1, GTF2IP11, RP11-58E21.1, SULT2A1, MYPN,
RPL9P3, NR2F1, DOCK8-AS1, FFAR1, PRSS40A, AP006285.1, AP006285.2, CIMIP5, AAMDC, MTND4P30, RPL21P10, CD22, RP11-44D5.1, IZUMO2, ETF1P2, ZNF283, HSCB, LRRC36, CCDC200, LRMDA, FAR2P3, MSH5, RHBG, CLN3, CTSW,
DIRAS2, TBX3, RP11-231P20.6, RP11-454F8.2, LGALS1, UACA, RP11-328L11.1, FOXC2, RP11-347C12.3, DNAJC5B, ASB18, INGX, PDZD7, MAP1A, LAYN, HMGB1P5, AC110926.4, ZNF157, RP11-124D2.7, PRKCA, CH17-60O17.11, IGHVII-44-2D, RP11-586D19.1, ORAI2, CFAP74,
RP11-644F5.10, RAB3B, ATP1A4, GDF5-AS1, MICU3, RP11-624J6.2, VENTXP4, LL0XNC01-116E7.5, TCF23, FLT3LG, BUB3, RPL21P135, ZIM3, MYLK, NOTO, PCNX4, C16orf95, TERB1, MEFV, HYPK, ABCC6, TARS3, CLEC3A, MT1P3, NIM1K,
DKK1, DMC1, MTND2P12, KCNK3, YWHAQP5, LRTOMT, RNF24, SPATA31A7, CTD-2521M24.4, GAPDHP67, VWA8P1, RP1-217P22.2, RP11-217O12.1, ZNF321P, TCEAL9, PHAX, CPT1C, NYAP2, RASGRP3, AL353662.1, TSPAN5, ID1, SLC28A2, SPC25, RP11-2I17.1,
HRH4, SRARP, PADI4, RP11-941H19.1, SEMA6B, NGF, TMEM105, CTB-47B11.1, SEPTIN11, RP11-229P13.2, HMGN2, COX7A1, ZNF843, MGC2752, CEP112, AC093142.2, FRMPD1, ARL11, STKLD1, RPL29P25, FAM161B, COL13A1, AC105339.1, KCNG4, POLN,
RPL21P107, GYG1, ARHGDIG, PAPSS2, PCDHB19P, RP11-552E4.3, CCDC71L, SWSAP1, RP11-804M7.1, CTD-3105H18.18, RP5-1174J21.1, TSLIG3C, RP11-466F5.3, SERF1A, SLC12A3, HAMP, VSIG1, RP11-551L14.4, TBC1D30, BDNF, FOXF1, RP11-627K11.1, SLC52A1, TTLL10, CTD-2218G20.1,
KRTAP9-6, ZNF835, NPHS1, MTND4LP1, LRRC74BNL, RP3-393E18.1, RP11-492D6.3, HFE, PDCD6IPP2, HSPE1P10, FBXL12, RP11-846F4.6, AC019109.1, IL12RB1, CTRC, TRNAU1AP, FBXL18, HOXA10, RP11-365F18.3, UGT2B4, CTC-539A10.7, SPIB, FAM86DP, PSMD9, RP11-333E13.4

Transcription factor: GATA2 (GATA binding protein 2)
